Organism: Homo sapiens
Source: miEAA, miRPathDB GO Biological process mature

microRNAs (4):
- hsa-miR-185-5p
- hsa-miR-196b-5p
- hsa-miR-29a-3p
- hsa-miR-6835-3p

microRNA set: regulation of calcium ion transport into cytosol
